ARGININE
Homo sapiens, Probes & Drugs

Targets (12):
- CYP2C19 (cytochrome P450 family 2 subfamily C member 19): biochemical pActivity 5.0
- LEF: biochemical pActivity 4.9
- APEX1 (apurinic/apyrimidinic endodeoxyribonuclease 1): biochemical pActivity 4.4
- GPRC6A (G protein-coupled receptor class C group 6 member A): agonist; biochemical pActivity 4.4
- FFP: biochemical pActivity 4.25
- CHRM1 (cholinergic receptor muscarinic 1): biochemical pActivity 6.4
- TK1 (thymidine kinase 1): modulator
- NOS2 (nitric oxide synthase 2): biochemical pActivity 5.16
- NFKB1 (nuclear factor kappa B subunit 1): biochemical pActivity 6.6
- ARCA: substrate; covalent
- CYP1A2 (cytochrome P450 family 1 subfamily A member 2): biochemical pActivity 4.5
- GLA (galactosidase alpha): biochemical pActivity 5.3
